microRNA set: positive regulation of macrophage colony-stimulating factor production (GO:1901258)
Species: Homo sapiens
Database: miEAA, GO Annotations indirect mature

microRNAs (3):
- hsa-let-7d-5p
- hsa-miR-128-3p
- hsa-miR-561-3p
